# Clubbing Of Toes

Organism: Homo sapiens
Source: Harmonizome dataset DisGeNET Gene-Disease Associations
Set type: disease
Association: gene-disease associations curated from genetic association studies
Measurement: genetic association by data aggregation from genome-wide association and other genetic association studies

Terminal broadening of the toes (distal phalanges of the toes). (Human Phenotype Ontology, HP_0100760)

Genes (30):
- BRCA1 (BRCA1 DNA repair associated)
- BRCA2 (BRCA2 DNA repair associated)
- BRIP1 (BRCA1 interacting DNA helicase 1)
- ERCC4 (ERCC excision repair 4, endonuclease catalytic subunit)
- FANCA (FA complementation group A)
- FANCB (FA complementation group B)
- FANCC (FA complementation group C)
- FANCD2 (FA complementation group D2)
- FANCE (FA complementation group E)
- FANCF (FA complementation group F)
- FANCG (FA complementation group G)
- FANCI (FA complementation group I)
- FANCL (FA complementation group L)
- FANCM (FA complementation group M)
- GJB6 (gap junction protein beta 6)
- HPGD (15-hydroxyprostaglandin dehydrogenase)
- MAD2L2 (mitotic arrest deficient 2 like 2)
- PALB2 (partner and localizer of BRCA2)
- PIGL (phosphatidylinositol glycan anchor biosynthesis class L)
- PSMB8 (proteasome 20S subunit beta 8)
- RAD51 (RAD51 recombinase)
- RAD51C (RAD51 paralog C)
- RFWD3 (ring finger and WD repeat domain 3)
- RHBDF2 (rhomboid 5 homolog 2)
- SLCO2A1 (solute carrier organic anion transporter family member 2A1)
- SLX4 (SLX4 structure-specific endonuclease subunit)
- SMARCA2 (SWI/SNF related BAF chromatin remodeling complex subunit ATPase 2)
- UBE2A (ubiquitin conjugating enzyme E2 A)
- UBE2T (ubiquitin conjugating enzyme E2 T)
- XRCC2 (X-ray repair cross complementing 2)

Link: https://www.disgenet.org/browser/0/1/0/C3887489
